Compound: thiamin triphosphate
Species: Homo sapiens
Database: DSigDB
Evidence: text mining of abstracts

Genes named with it (1):
- ATP8A2 (ATPase phospholipid transporting 8A2): PMID 23323214, 19906644, 21840996, 20492686, 21734329
